Organism: Danio rerio
Source: FishEnrichr library Phenotype GeneRIF Predicted zscore
Set type: genes predicted for the term from their co-expression with genes already linked to it

Genes (57):
col18a1a boc alcamb ybx1 plod1a yap1 fzd7a frem1b ror2 rarab ssrp1a cemip2 smarca4a ednraa krt8 snai1a notch3 erbb2 wls pard6gb lfng ryk amotl2a cdkn1ca id1
nrarpa dusp6 dld fbl dvl2 lamb1a gpc4 ptch2 stab2 fzd7b fzd2 fgfr1a rab11a ephb4b cxcl12b pcdh18b ajuba metap2b smad1 vangl2 akt2 gspt1l smo net1 elavl1a
pkd2 ackr3b sae1 arf1 wnt5b dlc cnn2

Gene set: myoseptum
